GO term: hexose transmembrane transporter activity
Species: Mus musculus
Database: Gene Ontology annotations
Description: Enables the transfer of a hexose sugar, a monosaccharide with 6 carbon atoms, from one side of a membrane to the other.
Identifier: GO:0015149
Parent terms: is a monosaccharide transmembrane transporter activity
Child terms with annotated genes: fructose transmembrane transporter activity (6); galactose transmembrane transporter activity (5); hexose uniporter activity (2); hexose:proton symporter activity (3); fucose transmembrane transporter activity (1); mannose transmembrane transporter activity (1); D-glucose transmembrane transporter activity (19)
Aspect: molecular function
Evidence codes: IEA electronic annotation; ISO sequence orthology; ISS sequence or structural similarity

Genes annotated directly (3):
- Slc45a1 (solute carrier family 45, member 1): enables, ISS; IEA; ISO
- Slc5a10 (solute carrier family 5 (sodium/glucose cotransporter), member 10): enables, IEA
- Slc5a9 (solute carrier family 5 (sodium/glucose cotransporter), member 9): enables, IEA

Further genes annotated to more specific terms (18):
Slc5a4b, Slc5a2, Slc45a2, Slc5a1, Slc5a3, Slc5a11, Slc2a2, Slc2a10, Slc2a7, Slc2a4, Slc2a12, Slc60a2c, Slc2a1, Slc2a8, Slc2a3, Slc2a5, Slc5a4a, Slc2a9
